Valproic Acid Metabolism Pathway
Homo sapiens, SMPDB, Enrichment Map gene sets

Identifier: SMP0000635

Genes (11):
UGT1A3 EHHADH CYP2B6 IVD CYP2C9 HADHB ACADSB HSD17B10 CYP2A6 HADHA ACSM1
